Organism: Homo sapiens
Source: DGIdb

Targets (6):
- ADRA1D (adrenoceptor alpha 1D): NCI
- AR (androgen receptor): inhibitor; CIViC, ChEMBL, DTC, GuideToPharmacology
- NFE2L2 (NFE2 like bZIP transcription factor 2): DTC
- NR3C1 (nuclear receptor subfamily 3 group C member 1): inhibitor; ChEMBL, DTC
- PAEP (progestagen associated endometrial protein): NCI
- PGR (progesterone receptor): agonist; ChEMBL

Compound: CYPROTERONE ACETATE
